Gene set: SIN3A HCT116 hg19
Species: Homo sapiens
Database: Enrichr library ENCODE TF ChIP-seq 2015
Set type: target genes near binding peaks of a transcription factor in ChIP experiments
Resource: http://genome.ucsc.edu/ENCODE/downloads.html

Genes (689):
ABT1, ACAP3, ACTR6, ADAM9, ADAT1, ADIRF, ADM, ADPRM, AEN, AFG2A, AGAP11, AHNAK2, AIMP2, ALG3, ALMS1, AMDHD2, ANK2, ANKMY1, ANKRA2, ANKRD37, ANKRD42, ANKRD49, ANKS1A, ANKS3, AP3D1,
AP4M1, AP5Z1, APEX1, ARB2A, ARG2, ARHGAP29, ARIH1, ARL6IP5, ARL8B, ASCC3, ASNS, ATF3, ATF6, ATIC, ATP6V0A2, ATP6V0D1, ATP6V1C1, ATP6V1H, ATR, ATRN, ATXN2L, B3GAT3, BACC1, BARHL1, BAZ1A,
BCAT2, BCKDHA, BCS1L, BFAR, BHLHE40, BICDL1, BMS1P4, BORCS5, BRCA1, BRIX1, BST2, BUB1, C12orf57, C15orf61, C22orf46P, C5orf34, C6orf52, C9orf43, CAAP1, CAD, CALM1, CAV1, CCDC25, CCDC6, CCDC85B,
CCDC88A, CCNA2, CCNB1, CCNB2, CCT2, CD68, CDC42EP3, CDCA5, CDK7, CEBPZ, CENPE, CENPF, CENPP, CENPQ, CENPW, CEP55, CEP78, CETN3, CFAP263, CFAP61, CFAP65, CHMP1B, CIBAR1, CIBAR1-DT, CIDECP1,
CIP2A, CKAP2L, CLCN7, CLDN6, CLNS1A, CMSS1, COMMD9, CPAP, CPLX2, CRCP, CREBZF, CTNNB1, CTTN, CTU2, CYB5D2, CYB5R4, DCAF10, DCAF16, DCDC1, DDIAS, DDIT4, DDX18, DDX19A, DDX21, DDX51,
DDX59, DGCR6L, DHFR2, DHX33, DHX37, DIMT1, DLGAP5, DNAAF10, DNAAF4-CCPG1, DNAAF8, DNAJB4, DNAJC2, DNAJC24, DNAJC9, DNAJC9-AS1, DPH5, DPY30, DR1, DUSP28, DUT, DZIP3, E2F7, ECE2, EDC3, EIF2B1,
EIF3H, EMC3, EME1, ENOPH1, ERRFI1, ESCO2, ESF1, EXO1, EXOSC3, EXOSC5, EXOSC9, EZR, FAF1, FAM114A2, FAM162A, FAM174A, FAM222A, FAM24A, FANCB, FANCD2, FANCM, FBF1, FBXO32, FBXW8, FERRY3,
FH, FIBP, FKBP1A, FKBP1A-SDCBP2, FKBP3, FLJ32224, FOSL1, FOXO3, FYRD1, G6PC3, GABARAPL1, GADD45A, GCAT, GCDH, GEMIN8, GFM1, GLOD4, GLS, GNL3, GOLGA8B, GOLT1B, GPALPP1, GPAM, GPATCH4, GSTCD,
GTF2H3, GTPBP10, GTSF1, H1-0, H1-2, H1-4, H2AC11, H2AC12, H2AC13, H2AC15, H2AC17, H2AC20, H2AC21, H2AC25, H2AC4, H2AC6, H2AC7, H2BC11, H2BC12, H2BC13, H2BC15, H2BC17, H2BC21, H2BC26, H2BC4,
H2BC5, H2BC7, H3C1, H3C10, H3C12, H3C2, H3C4, H4C1, H4C11, H4C12, H4C16, H4C2, H4C3, H4C4, H4C5, HAUS2, HCFC1R1, HEATR1, HERC3, HES1, HEXA, HEXA-AS1, HIF1A, HIF1A-AS2, HJURP,
HK2, HMGA1, HMGB1, HMMR, HNRNPAB, HNRNPD, HNRNPDL, HNRNPF, HTR5A, IARS1, ID1, ID2, IER2, IER3, IGF2BP3, IGF2R, IMPA1, ING5, INTS12, IPO4, IQCK, IQGAP3, ITGA2, ITGA6, ITPRID2,
JUNB, KAT2B, KCTD5, KDM5B, KDM7A, KIAA0586, KIAA0825, KIF11, KIF18A, KIF18B, KIF20B, KIF23, KIF9, KLHL18, KLHL21, KLHL7, KNOP1, KPNA2, KPNA5, KRT15, KRT19, LAMP1, LARP7, LDLR, LIN28A,
LIPT1, LNPEP, LOC100128264, LOC100131208, LOC100131564, LOC100134229, LOC100505648, LOC100505783, LOC100506046, LOC100506083, LOC100506686, LOC100506713, LOC100506810, LOC100506963, LOC100507589, LOC338799, LOC652276, LOH12CR2, LRRC57, LYAR, MAB21L4, MAD2L1, MALAT1, MAN2C1, MAPK8IP2,
MAPRE2, MARCHF8, MARS2, MBLAC2, MCM4, MCM7, MCM8, MDM2, METAP1D, METTL15, MFAP1, MFAP3, MFSD1, MID1IP1, MIDN, MIMS1, MIPEP, MIR1292, MIR21, MIR22, MIR221, MIR22HG, MIR3143, MIR3190, MIR3191,
MIR3193, MIR3651, MIR378D2, MIR3912, MIR3913-1, MIR3913-2, MIR3918, MIR4530, MIR7-3, MIR7-3HG, MIRLET7A2, MIS18BP1, MIX23, MMUT, MNT, MON1A, MOSPD2, MPV17, MRE11, MRM2, MRM3, MRPL27, MRPL3, MRPS16, MSTO1,
MT2A, MTERF4, MTF2, MTFP1, MTFR2, MTHFD1L, MTHFD2L, MTMR2, MYL12B, NACC1, NAGPA, NARS1, NBR2, NCAPD3, NCAPG, NCAPH, NDOR1, NDUFAF5, NDUFAF7, NEAT1, NECAP1, NEK4, NET1, NFE2L2, NFKB1,
NLE1, NOC4L, NOCT, NOL6, NOL8, NOP14-AS1, NOP2, NOP56, NOP58, NPAS4, NPM1, NR4A2, NRAS, NSUN3, NSUN6, NTMT1, NUBPL, NUDCD2, NUDT1, NUDT15, NUDT6, NUF2, NUFIP1, NUP35, NUP42,
OAZ1, OGDH, OGT, OR51B5, ORC3, OSER1, OSGEP, OSMR, OVOL1, PAK1IP1, PARP2, PARP4, PBK, PBRM1, PCNA-AS1, PCOTH, PDP1, PEBP1, PGM2, PHIP, PHLDA1, PHLDA2, PIGG, PINX1, PITHD1,
PKM, PLAUR, PLK1, PLK4, PMS2, PNO1, PNPT1, POFUT4, POLD3, POLDIP3, POLE, POLE3, POLQ, POLR2C, POLR2K, POLR3C, POLR3E, POLR3G, PPIH, PRCP, PRELID1, PRKDC, PSMD14, PSMG1, PTPN6,
PUM3, PUS1, PUSL1, PXMP2, PYGB, QTRT1, RAB24, RABEPK, RABGGTB, RABL2A, RABL2B, RAD1, RAD51, RAD51AP1, RANBP6, RAP2B, RARS2, RBL2, RBM19, RBM28, RBM34, RECQL, RFC3, RGS5, RIMOC1,
RIOK3, RIOX2, RNASEK, RNASEK-C17orf49, RNF115, RNF166, RNF19A, RNMT, RNU11, RNU12, RNU4ATAC, RPAP3, RPL13, RPL23, RPL23AP7, RPL24, RPL26, RPL37, RPL4, RPPH1, RPUSD2, RRM2, RTF1, RTL8C, RWDD1,
SACK1D, SAP30, SASS6, SAT1, SAV1, SCFD2, SCO1, SCRT1, SDAD1, SERTAD2, SETD1B, SETD6, SETD7, SFT2D3, SGO1, SGO2, SHCBP1, SHQ1, SKA1, SLC25A16, SLC25A46, SLC2A1, SLC30A6, SLC38A2, SLC50A1,
SLC75A1, SLC7A11, SLC7A5P2, SLC9A1, SLF1, SNAI1, SNAI2, SNAP25, SNHG5, SNORA14A, SNORA21, SNORA25, SNORA32, SNORA44, SNORA51, SNORA61, SNORA64, SNORA67, SNORA70, SNORA84, SNORD110, SNORD16, SNORD18A, SNORD33, SNORD34,
SNORD35A, SNORD45A, SNORD45C, SNORD47, SNORD50A, SNORD50B, SNORD6, SNORD68, SNORD78, SNORD79, SNORD80, SNORD81, SNORD99, SNU13, SNX19, SOCS4, SPRYD4, SRFBP1, SRSF8, STAT1, STX10, SURF6, TAF11, TAF13, TAF3,
TAF5, TAF5L, TAX1BP1, TBC1D19, TBCE, TEAD1, TEP1, TES, TFAP4, TFIP11, TFRC, THOC6, TIGAR, TIMM9, TMBIM4, TMEM126A, TMEM165, TMEM184A, TMEM203, TMEM221, TMEM248, TMEM259, TMEM39A, TMSB10, TNFRSF10A,
TNFRSF10A-DT, TNFRSF10D, TNFRSF12A, TOB2, TP53, TRAPPC6B, TRMT1, TRMT13, TRMT6, TSG101, TSGA10, TTF1, TTI2, TUBA1B, TYMS, TYMSOS, UBA52, UBC, UBE2G2, UBL5, UEVLD, UGGT1, UMPS, UNC45A, URB1,
URB1-DT, URB2, USP3, UTP15, UTP20, UTP25, VAC14, VIM, VPS11, VPS25, VPS26B, VPS33A, VPS50, WDHD1, WDR36, WDR37, WDR4, WDR74, WDR76, WDR81, WRAP53, ZBTB10, ZBTB49, ZDHHC4, ZEB1,
ZEB1-AS1, ZFAND5, ZFP36, ZFPL1, ZGRF1, ZNF142, ZNF33B, ZNF367, ZNF460, ZNF598, ZNF721, ZNF778, ZWILCH, ZZEF1
